# BARX1 (BARX homeobox 1)

Organism: Homo sapiens
Source: ChEA3 tissue library, other lower GI
Content: genes co-expressed with the factor in samples of this tissue

Co-expressed genes (300):
ADGRA1, GLP2R, ATP2A3, ANKS1A, COL9A1, CACNG4, HAND1, SPRY4, LY6H, NKX3-2, PALD1, AGFG2, DPP3P2, SSTR5, PCDHA14, MYH13, COL13A1, GPR20, CLU, FOXF1, IGF2, LGI2, FZD8, KIT, NTN1,
CTSLP8, GRIK5, EPHA4, ANO1, COL22A1, UTS2R, APLP2, HOXC10, NPY, CTSL3P, CPE, PLVAP, RSPO4, PRKAR2B, PDE4DIPP1, MYLKP1, TAFA1, OSR1, RNF112, AC152010.1, AMH, GDNF, RPSAP23, GFY, AMPD3,
BTBD17, ANGPTL6, IGHV3-33-2, UBE2QL1, SRIP2, PDE2A, RP11-513O17.1, PDE4C, IGLV3-16, ADRA2B, SLC23A2, MRPL2P1, ATP4B, CACNA1H, FXYD6P1, HOXC12, CTSL, HTRA3, AC017079.3, RP11-467N20.7, FGFR1, CH17-262O2.1, RP11-759L5.2, RP11-334L9.1, KRT8P10,
ANKRD30BP1, AC006022.4, AC114755.4, OR2L13, ISCA1P3, RP11-747H12.3, KCNH2, CTA-714B7.4, RP11-166J22.1, GAGE12F, GAGE12G, CTXN3, CALY, DCHS2, NTRK2, HLA-DRB8, NFASC, NPBWR1, LA16C-3G11.7, RP11-77P16.1, CA2, CTB-158E9.2, EEF1A1P15, PRKCQ, RP11-642E20.3,
RP11-147K6.2, SAR1AP1, VAV2, RP11-329A14.2, PCDHGB6, MUC5AC, SHC1P1, RPS7P6, ASS1P6, CD300A, BCHE, FNBP1, RPS15AP25, ATP5MC2P1, F5, CLIC1P1, KANK2, RP11-286H14.4, HS6ST1P1, AC009502.1, RP11-241F15.9, RPL7P5, OTX2, NFIX, NUCLEOLINP2,
RP11-481K9.4, RAB6B, RP6-29D12.3, TRAV8-5, HTR2C, IGHV3-29, CCT4P1, NDUFB9P2, EDN3, RPS15AP9, RPS23P7, PABPC1L2B, BIRC8, DKK2, FOXO6, GNAI2P1, RAB1C, RP11-28P17.3, DPP3P1, FGFRL1, RP5-837J1.1, CFL1P4, ANXA3, RP11-451J24.1, DLK1,
RP11-39C10.1, RP11-615I2.3, IRAG1, SNRPGP8, PABPC1P10, C1DP2, AC005014.5, RP11-543E8.2, RP11-396C23.3, AC108039.1, PTF1A, RPL36AP6, RPL36P19, SLC39A12, DPP10, ITGB1P1, RPSAP28, EEF1A1P27, CXCL12, GDF10, APP, PCDHB8, PA2G4P1, GNG8, RP4-803A2.1,
MAB21L2, AC004987.9, AC000077.2, RP11-524L6.2, AC234582.1, MSNP1, AC012512.1, COL9A3, CARD11, AC099535.4, RP11-672L10.5, HNRNPA3P16, TTR, NINL, RP11-92C4.4, SDC4P, RP3-406A7.1, RIT2, TUBB4BP7, INMT, RPLP0P11, PNMA1, ITM2C, DGKZP1, RP13-75G22.1,
BIN2P2, KIRREL2, JADE2, PHF2P2, BARHL2, CTB-60B18.23, CTD-2501O3.2, ARL2BPP2, STK32B, CELA3A, USP40, GRM8, PTGIS, CLDN18, BTF3P9, LCN9, SLC25A5P8, CLIC6, RP11-355K23B.1, FGF3, CTD-2122P11.1, PCDH10, CRHR2, PRR13P4, TRAV18,
PRSS3P2, OR7A15P, MTHFD2P7, AC006445.6, DOCK6, CPA2, RNPS1P1, TUBB8P6, RP11-958J22.2, PRSS1, WIF1, AHCYP8, RP11-178H8.3, GABRA4, GPR52, ZFAND3, FTH1P5, EMILIN1, IGKV2D-23, HNRNPA1P46, OR7A1P, NOX3, RPSAP31, CPA1, NECAP1P1,
SLC22A17, VDAC1P10, RP11-429H5.1, DAB2IP, IGLON5, MFRP, KCNJ12, FOXP4, GSX1, RCAN2, CELA2B, TBX15, PTPRN2, GRIN2D, SSXP10, CCKAR, DNAJB5, MAGEA4, EPB41L1, ITPK1, COL8A2, RP11-815J4.5, SFRP2, RPL17P51, KCNA6,
ZFPM1, RP11-162P23.2, COL2A1, TOM1L2, CYCSP49, ALDH7A1P3, WASF4P, RP11-322A17.1, LTBP3, CHCHD3P1, RP11-129H15.4, KRTAP4-1, CEL, FLT1P1, ARF3, PTH2, TNRC18, MLLT1, UGT2A3P7, IGHVIII-44, KCTD12, CCNQP3, DAAM2, FAM90A5, RP11-1252D15.1
